Cystathionase Deficiency
Homo sapiens, Harmonizome dataset DisGeNET Gene-Disease Associations

Link: https://www.disgenet.org/browser/0/1/0/C0751202
Set type: disease
Association: gene-disease associations curated from genetic association studies
Measurement: genetic association by data aggregation from genome-wide association and other genetic association studies

Genes (30):
ALAS2, PEMT, AHCY, DECR1, CBS, NME1, MMACHC, PRDX1, CST3, HAMP, THBD, CTH, MAT1A, TYR, IL6, F2, F5, PON1, MTHFR, LOC102724560, PGF, MTRR, PKHD1, CAT, EPOR,
BCHE, SLC2A1, APOE, NBN, LMBRD1
